GO term: FAD binding
Species: Rattus norvegicus
Database: Gene Ontology annotations
Description: Binding to the oxidized form, FAD, of flavin-adenine dinucleotide, the coenzyme or the prosthetic group of various flavoprotein oxidoreductase enzymes.
Identifier: GO:0071949
Synonyms: oxidized flavin adenine dinucleotide binding; oxidized flavine-adenine dinucleotide binding
Parent terms: is a flavin adenine dinucleotide binding
Aspect: molecular function
Evidence codes: IBA biological aspect of ancestor; IDA direct assay; IEA electronic annotation; ISO sequence orthology; ISS sequence or structural similarity

Genes annotated directly (16):
- Mmachc (metabolism of cobalamin associated C): enables, IBA; ISO
- Cyb5r3 (cytochrome b5 reductase 3): enables, IDA PMID:11695905; IDA PMID:8812833; IBA; ISO
- Kmo (kynurenine 3-monooxygenase): enables, IEA; ISS; ISO
- Ddo (D-aspartate oxidase): enables, IDA PMID:29292239; IDA PMID:32376478; IEA; ISO
- Duox1 (dual oxidase 1): enables, ISS; ISO
- Agps (alkylglycerone phosphate synthase): enables, IEA; ISS
- Aifm1 (apoptosis inducing factor, mitochondria associated 1): enables, ISS; IBA; IEA; ISO
- Steap3 (STEAP3 metalloreductase): enables, ISS; ISO
- Dpyd (dihydropyrimidine dehydrogenase): enables, IDA PMID:7451435
- Mical2 (microtubule associated monooxygenase, calponin and LIM domain containing 2): enables, IEA; ISS
- Mical1 (microtubule associated monooxygenase, calponin and LIM domain containing 1): enables, IEA; ISS; ISO
- Cry2 (cryptochrome circadian regulator 2): enables, ISS; IBA; ISO
- Txnrd1 (thioredoxin reductase 1): enables, ISS; ISO
- Prodh1 (proline dehydrogenase 1): enables, IBA; ISO
- Acads (acyl-CoA dehydrogenase short chain): enables, IDA PMID:11812788
- Sqle (squalene epoxidase): enables, ISS; IEA; ISO

Genes annotated directly: enables, ISO (4):
- Mtrr (5-methyltetrahydrofolate-homocysteine methyltransferase reductase)
- Nqo2 (N-ribosyldihydronicotinamide:quinone dehydrogenase 2)
- Pcyox1 (prenylcysteine oxidase 1)
- Steap4 (STEAP4 metalloreductase)

Genes annotated directly: enables, IBA (5):
Cyb5r2, Cry1, Cyb5r1, Prodh2, Sqor

Genes annotated directly: enables, IEA (16):
Dhcr24, Mical3, Ero1b, Aox3, Xdh, D2hgdh, Acox2, Acox3, Acoxl, Aox1, Aox2, Aox4, Ero1a, Ldhd, Gulo, Coq6

Genes annotated directly: enables, IEA; ISO (6):
Cybb, Dao, Acox1, Ndor1, Kdm1b, Qsox1
